Organism: Homo sapiens
Source: DisGeNET, all sources
Class: Disease or Syndrome

Score below 0.1, mostly text-mined (6):
TBC1D1 MC4R POMC BRD2 SLC2A1 SLCO4C1

Disease: Constitutional obesity
UMLS: C2937224
